Organism: Danio rerio
Source: FishEnrichr library GO Biological Process 2018
Set type: genes annotated to a Gene Ontology biological process

Genes (29):
rab27b, rab27a, inpp5e, bbs4, rab11al, bbs2, exoc5, trim32, rab3ip, rab11ba, bbs5, bbs7, ift122, prickle2b, ocrl, arl6, mkks, rab8a, cep131, ippk, inpp5b, cct2, cdc42, rab11a, bbs1,
rab11bb, ttc8, bbip1, si:dkey-242e21

Gene set: melanosome transport (GO:0032402)
